# histone H4K12 methyltransferase activity (GO:0140984)

Organism: Mus musculus
Source: miEAA, GO Annotations indirect mature

microRNAs (14):
mmu-miR-329-3p, mmu-miR-1896, mmu-miR-1950, mmu-miR-3097-3p, mmu-miR-152-3p, mmu-miR-3473c, mmu-miR-362-3p, mmu-miR-1960, mmu-miR-3470b, mmu-miR-717, mmu-miR-3087-3p, mmu-miR-148a-3p, mmu-miR-679-5p, mmu-miR-148b-3p
